# structural constituent of bone

Organism: Xenopus tropicalis
Source: Gene Ontology annotations
Aspect: molecular function
Evidence codes: IBA biological aspect of ancestor; ISS sequence or structural similarity

The action of a molecule that contributes to the structural integrity of bone.

Genes annotated directly (1):
- bglap (bone gamma-carboxyglutamate protein): enables, ISS; IBA

Identifier: GO:0008147
Parent terms: is a structural molecule activity
